# cAMP-dependent protein kinase inhibitor activity

Organism: Dictyostelium discoideum
Source: Gene Ontology annotations
Aspect: molecular function
Evidence codes: IBA biological aspect of ancestor; IDA direct assay

Binds to and stops, prevents or reduces the activity of a cAMP-dependent protein kinase.

Genes annotated directly (3):
- pdeD (beta-lactamase domain-containing protein): enables, IBA
- pdeE (beta-lactamase domain-containing protein): enables, IBA
- pkaR (protein kinase A regulatory subunit): enables, IDA (has input pkaC) PMID:2450571; IBA

Identifier: GO:0004862
Parent terms: is a cAMP-dependent protein kinase regulator activity; is a protein serine/threonine kinase inhibitor activity
